Regulator: mmu-miR-676-3p
Species: Mus musculus
Database: RegNetwork

Targets (138):
Shisal1, Pik3ap1, Tbx4, Cd247, C2cd2l, Abcc5, Tbx2, H13, Pbsn, Creld1, Rtn2, Sprr2d, Cand2, Abcg5, Il12b, Krtap6-1, Smim3, Cntnap4, Dgkg, Tespa1, Pkdrej, Acan, Avil, Ankrd46, Uhrf2,
1700129C05Rik, Kirrel2, Tcp11x2, Pip5k1a, Phf7, Slc35a1, Sp100, Hdgfl3, Igf1r, Ubn2, Aup1, Rem1, Rgs9bp, Stk11, Krt10, Eda, Phlda1, Pmp22, Rnf4, Dpy30, Tmem253, Arg1, Aspscr1, Trpc4ap, Unc5cl,
Pcdh12, Obsl1, Psmd5, Amigo2, Sp2, Hsd3b5, Tubgcp6, Sdha, Rpusd4, Sprr2f, Sema4c, Mllt3, Tprn, Galnt1, Cd320, Rtkn, Abtb1, 1700025G04Rik, Pdpk1, Gosr1, Pold4, Jade1, Acta1, Irak2, Lhx5,
Ubash3b, Tln2, Ncoa1, Adgrb1, Polr1d, Plcl2, Dmp1, Rtca, Mettl8, Sec24c, Eya1, Igbp1, Med31, Rmnd5a, Has2, Stxbp1, Raver1, Taf1c, Tmod1, Igfbp5, St8sia3, Tnrc6a, Gm4567, Parp16, Ankrd29,
Abhd15, Slc41a3, Igfbp6, Prcc, Extl3, Plxnb2, Cd70, Dld, Ctsa, Ctc1, Dntt, Rbmxl2, A630023P12Rik, Tjp1, Rara, Scmh1, Disp3, Pan3, Ott, Fars2, Kdm5b, Fgf6, Ccl3, Il12rb1, Prps1,
Onecut2, Cpt1c, Klhl6, Slc31a2, Med13, Slc12a8, Lmbr1l, Tead3, Pnisr, Setd1a, Hnrnpdl, Usp12, Enox2
